# positive regulation of DNA-templated transcription

Organism: Schizosaccharomyces pombe
Source: Gene Ontology annotations
Aspect: biological process
Evidence codes: IBA biological aspect of ancestor; IDA direct assay; IEA electronic annotation; IMP mutant phenotype

Any process that activates or increases the frequency, rate or extent of cellular DNA-templated transcription.

Genes annotated directly (3):
- res1 (MBF transcription factor complex subunit Res1): involved in, IMP PMID:7916653
- thi1 (DNA-binding transcription factor Thi1): involved in, IDA PMID:12034844
- cdc10 (DNA-binding transcription factor, MBF transcription factor complex subunit Cdc10): involved in, IDA (happens during mitotic cell cycle) PMID:8532516; IDA (happens during meiotic cell cycle) PMID:8532516

Genes annotated directly: involved in, IEA (26):
ada2, hfi1, laf1, laf2, lsd2, ngg1, oxs1, phf2, rep1, rep2, sgf11, sgf29, sgf73, spt20, spt3, spt7, spt8, sus1, taf10, taf12, taf5, taf6, taf9, tra1, ubp8,
yox1

Genes annotated directly: involved in, IBA (4):
- ssr1 (SWI/SNF and RSC complex subunit Ssr1)
- spf1 (Set1C PHD finger subunit Spf1)
- ssr2 (SWI/SNF and RSC complex subunit Ssr2)
- SPOM_SPAC29B12.11C (WW domain-binding protein)

Further genes annotated to more specific terms (137):
- ace2 (DNA-binding transcription factor Ace2)
- adn2 (transcription factor)
- adn3 (transcription factor Adn3)
- ams2 (GATA-type transcription factor Ams2)
- atf1 (Atf-CREB family transcription factor Atf1)
- bdp1 (transcription factor TFIIIB complex subunit Bdp1)
- caf1 (CCR4-NOT core DEDD family RNase subunit Caf1)
- cbf11 (DNA-binding transcription factor, CBF1/Su(H)/LAG-1 family Cbf11)
- cbf12 (DNA-binding transcription factor, CBF1/Su(H)/LAG-1 family Cbf12)
- ccr4 (CCR4-Not complex subunit Ccr4)
- cdc73 (Cdc73 family RNA polymerase II accessory factor)
- cdk11 (Cdk11-cyclinL compex kinase subunit Cdk11)
- cdk9 (P-TEFb-associated cyclin-dependent protein kinase Cdk9)
- cha4 (transcription factor Cha4)
- cuf1 (Cu-sensing transcription factor Cuf1)
- cuf2 (Cu metalloregulatory transcription factor Cuf2)
- dal81 (transcription factor)
- deb1 (DNA-binding transcription factor Deb1/Rdp1)
- dis2 (type 1 serine/threonine-protein phosphatase catalytic subunit Dis2)
- esc1 (transcription factor Esc1)
- fep1 (Fe-sensing transcription factor Fep1)
- fft1 (histone chaperone/ATP-dependent chromatin remodeller Fft1)
- fft2 (protein Fft2)
- fft3 (protein Fft3)
- fhl1 (DNA-binding forkhead transcription factor for ribosomal proteins Fhl1)
- fil1 (zf-GATA type transcription factor)
- fkh2 (DNA-binding forkhead transcription factor Fkh2)
- fra2 (iron-sensor Fra2)
- gad8 (serine/threonine protein kinase (AGC family) Gad8)
- gaf1 (DNA-binding transcription factor, nutrient sensing, zf-GATA-type Gaf1)
- gcn5 (SAGA complex histone acetyltransferase catalytic subunit Gcn5)
- grx4 (CIA machinery monothiol glutaredoxin Grx4)
- gti1 (gluconate transmembrane transporter inducer Gti1)
- hsf1 (DNA-binding transcription factor Hsf1)
- ifh1 (TOR signaling pathway transcriptional corepressor Ifh1)
- klf1 (DNA-binding transcription factor, zf-fungal binuclear cluster type Klf1)
- lcp1 (cyclin L family cyclin)
- ldb1 (LIM domain binding protein)
- lsc1 (Lsk1 associated cyclin)
- lsg1 (Lsk1 complex gamma subunit lsg1)
- lsk1 (P-TEFb-associated cyclin-dependent protein kinase Lsk1)
- map1 (DNA-binding transcription factor, MADS-box Map1)
- mat1-Mc (M-specific transcription factor Mc)
- mat1-Mi (M-specific transcription factor Mi)
- mat3-Mc (mating type M-specific HMG-box DNA-binding transcription factor Mc at silenced MAT3 locus)
- mbf1 (multiprotein bridging factor Mbf1)
- mbx1 (DNA-binding transcription factor, MADS-box Mbx1)
- mbx2 (MADS-box transcription factor)
- mcs6 (transcription factor TFIIH associated cyclin-dependent protein kinase Mcs6)
- med1 (mediator complex subunit Med1)
- med10 (mediator complex subunit Med10)
- med11 (mediator complex subunit Med11)
- med13 (mediator complex subunit Med13)
- med14 (mediator complex subunit Med14)
- med15 (mediator complex subunit Med15)
- med18 (mediator complex subunit Med18)
- med20 (mediator complex subunit Med20)
- med31 (mediator complex subunit Med31)
- med6 (mediator complex subunit Med6)
- med7 (mediator complex subunit Med7)
- med8 (RNA polymerase II mediator complex subunit Med8)
- med9 (protein Med9)
- mei4 (DNA-binding forkhead transcription factor, meiotic Mei4)
- mga2 (IPT/TIG ankyrin repeat-containing transcription regulator)
- mot2 (CCR4-Not complex subunit Mot2)
- mtf1 (RNA polymerase-specificity factor Mtf1)
- nan1 (U3 snoRNP-associated protein Nan1)
- not1 (CCR4-Not complex subunit Not1)
- not2 (CCR4-Not complex subunit Not2)
- not3 (CCR4-Not complex subunit Not3/5)
- nro1 (protein Nro1)
- ntu1 (regulatory protein ntu1)
- ntu2 (membrane-tethered transcription factor)
- pap1 (DNA-binding transcription factor, oxidative stress-responsive Pap1/Caf3)
- pch1 (P-TEFB-associated cyclin T Pch1)
- pcr1 (DNA-binding transcription factor Pcr1)
- pho7 (transcription factor Pho1)
- php2 (CCAAT-binding factor complex subunit Php2)
- php3 (CCAAT-binding factor complex subunit Php3)
- php5 (CCAAT-binding factor complex histone fold subunit Php5)
- phx1 (DNA-binding transcription factor, stationary phase-specific Phx1)
- pin1 (peptidyl-prolyl cis-trans isomerase Pin1)
- plo1 (Polo kinase Plo1)
- pmc3 (mediator complex subunit Med27)
- pmc4 (mediator complex subunit Med4)
- pmk1 (MAP kinase Pmk1)
- prh1 (ATP-dependent RNA helicase Prh1)
- prr1 (stress-responsive DNA-binding transcription factor Prr1)
- prt1 (transcription factor)
- prz1 (calcineurin-responsive transcription factor Prz1)
- psr1 (NLI-interacting factor-like phosphatase Psr1)
- pwp1 (WD repeat protein)
- rcd1 (CCR4-NOT complex subunit Rcd1)
- reb1 (RNA polymerase I transcription termination factor/ RNA polymerase II transcription factor Reb1)
- res2 (MBF transcription factor complex subunit Res2)
- rox3 (mediator complex subunit Med19)
- rpt4 (proteasome regulatory subunit Rpt4)
- rst2 (DNA-binding transcription factor, glucose starvation sensing, Rst2)
- sak1 (DNA-binding transcription factor Sak1)
- sep1 (DNA-binding forkhead transcription factor Sep1)
- sfp1 (transcription factor Sfp1)
- snf21 (RSC-type complex ATPase Snf21)
- snf22 (SWI/SNF ATP-dependent chromatin remodeler Snf22)
- SPOM_SPAC3C7.04 (transcription factor)
- SPOM_SPAC3H8.08C (transcription factor)
- SPOM_SPBC1348.12 (DNA-binding transcription factor)
- SPOM_SPBC1773.12 (transcription factor)
- SPOM_SPBC1773.16C (transcription factor)
- SPOM_SPCC417.09C (transcription factor)
- SPOM_SPCC965.10 (transcription factor)
- srb10 (mediator complex cyclin-dependent protein kinase subunit Srb10)
- srb11 (cyclin CycC-like Srb mediator subunit Srb11)
- srb4 (mediator complex subunit Med17)
- srb6 (mediator complex subunit Med22)
- srb7 (mediator complex subunit Med21)
- srb8 (mediator complex subunit Med12)
- sre1 (transcription factor Sre1)
- sre2 (membrane-tethered transcription factor)
- ssp2 (AMP-activated serine/threonine-protein kinase catalytic subunit Ssp2)
- stb3 (DNA-binding transcription factor Stb3)
- ste11 (DNA-binding transcription factor Ste11)
- sty1 (mitogen-activated protein kinase Sty1)
- sub1 (transcription coactivator PC4)
- teb1 (Myb family telomere binding protein)
- tfg1 (transcription factor TFIIF complex alpha subunit Tfg1)
- thi5 (DNA-binding transcription factor Thi5)
- toe1 (protein toe1)
- toe2 (protein toe2)
- toe3 (transcription factor)
- toe4 (transcription factor)
- tor1 (TORC2 serine/threonine protein kinase Tor1)
- tor2 (TORC1 serine/threonine protein kinase Tor2)
- tpx1 (thioredoxin peroxidase Tpx1)
- utp10 (U3 snoRNP-associated protein Utp10)
- utp15 (U3 snoRNP protein Utp15)
- zas1 (transcription regulator Zas1)
- zip1 (DNA-binding transcription factor Zip1)

Identifier: GO:0045893
Synonyms: positive regulation of cellular transcription, DNA-dependent; positive regulation of transcription, DNA-dependent; positive regulation of transcription, DNA-templated; up regulation of transcription, DNA-dependent; up-regulation of transcription, DNA-dependent; upregulation of transcription, DNA-dependent
Parent terms: is a regulation of DNA-templated transcription; is a positive regulation of RNA biosynthetic process
Regulates: positively regulates DNA-templated transcription
Child terms with annotated genes: positive regulation of DNA-templated transcription, elongation (15); positive regulation of transcription by RNA polymerase I (8); positive regulation of transcription by RNA polymerase II (135); positive regulation of transcription by RNA polymerase III (1); positive regulation of termination of DNA-templated transcription (1); positive regulation of DNA-templated transcription initiation (24)
